glycolipid binding
Candida tropicalis MYA-3404, Gene Ontology annotations

Binding to a glycolipid, any compound containing one or more monosaccharide residues bound by a glycosidic linkage to a hydrophobic group such as an acylglycerol, a sphingoid, a ceramide (N-acylsphingoid) or a prenyl phosphate.

Identifier: GO:0051861
Parent terms: is a lipid binding; is a carbohydrate derivative binding
Aspect: molecular function
Evidence codes: IEA electronic annotation

Genes annotated directly (1):
- HET1 (Het1p): enables, IEA
